EEF1B2 (Homo sapiens): relations recorded in MSigDB transcription factor motif sets

EEF1B2 has its expression controlled by ELK1; ESR1; HMGA1; HNF4A; MAX; MYC; NR2F2; NR3C1; PGR; PITX2; PPARA; PPARG; SRF; YY1.